Organism: Homo sapiens
Source: Probes & Drugs

Targets (6):
- HSF1 (heat shock transcription factor 1): cellular pActivity 4.74
- TGR: biochemical pActivity 5.1
- ALDH1A1 (aldehyde dehydrogenase 1 family member A1): biochemical pActivity 4.4
- LMNA (lamin A/C): biochemical pActivity 4.45
- AMPC: biochemical pActivity 6.2
- FTL (ferritin light chain): biochemical pActivity 5.1

Compound: WAY-277876
